5S rRNA binding
Candida tropicalis MYA-3404, Gene Ontology annotations

Binding to a 5S ribosomal RNA, the smallest RNA constituent of a ribosome.

Identifier: GO:0008097
Parent terms: is a rRNA binding
Aspect: molecular function
Evidence codes: IEA electronic annotation

Genes annotated directly (1):
- RPL5 (60S ribosomal protein uL18): enables, IEA
